Organism: Homo sapiens
Source: Enrichr library Rare Diseases GeneRIF Gene Lists
Set type: genes associated with a disease
Resource: https://www.ncbi.nlm.nih.gov/gene/about-generif

Genes (11):
AARS1, GARS1, GDAP1, MORC2, MPV17, MPZ, PLA2G6, PNPLA6, SCN1A, STXBP5L, TWNK

Gene set: Infantile axonal neuropathy
